Organism: Bos taurus
Source: Gene Ontology annotations
Aspect: biological process
Evidence codes: IBA biological aspect of ancestor; IEA electronic annotation

Genes annotated directly (4):
- BBC3 (BCL2 binding component 3): involved in, IEA
- COQ7 (coenzyme Q7, hydroxylase): involved in, IBA
- LRRK2 (leucine rich repeat kinase 2): involved in, IEA
- SIRT6 (sirtuin 6): involved in, IEA

GO term: determination of adult lifespan
The pathways that regulate the duration of the adult phase of the life-cycle of an animal.
Identifier: GO:0008340
Parent terms: is a multicellular organismal process
